Organism: Homo sapiens
Source: Enrichr library Epigenomics Roadmap HM ChIP-seq
Set type: genes marked by a histone modification in a cell type, from ChIP-seq
Resource: http://www.roadmapepigenomics.org/

Genes (135):
HOXC12, LHX1, LCE3E, OTP, POM121L2, HOXA7, OR5M11, ARHGAP39, PRH1, OR4S2, OR1D5, CAPZA3, UBASH3A, HOTAIRM1, HOTAIR, CD40LG, SNX16, PLCZ1, FCRL2, KRTAP10-11, UBQLNL, BPIFA2, LCE1F, GSDMC, OR4D5,
OR1D4, PHOX2B, HTR2C, HRNR, CYP2C9, PRDM13, ADAMDEC1, LAPTM5, RDH16, KRTAP12-3, SHANK2, REM1, KRTAP10-10, MIR105-1, KRTAP10-9, ACTRT1, ACMSD, SLFN12, KIF4A, TBX15, OR7A10, KIF4B, KRTAP10-3, IL38, PRSS38,
LCE1B, MAP7D2, MIR105-2, OR9A4, LCE3B, FSIP2, LCE3A, LCE1C, KRTAP10-6, KRTAP10-12, DIO2, ELFN1, HOXA1, KLF14, OR7A17, SEL1L2, KRTAP10-4, CMTM8, IL36B, OR9I1, MKRN3, OR10AD1, SLFN12L, PRB4, MIR767,
LCE3D, CYP2C19, MIR668, MIR218-2, POU3F4, PRB2, OR1D2, TARM1, OR1A2, LCE3C, SDR42E1, CYP2C18, OR1A1, PRR23B, PCDHA11, FCRL1, MIR382, KRTAP10-5, CYP2F1, DCAF4L2, DEFB116, TC2N, CD84, MIR485, PRB3,
PRB1, CYP2F2P, ZIC1, HOXD4, MIR134, RIMBP2, NEUROD1, PTGS1, LCE1E, CHODL, DCAF4L1, KRTAP12-2, VGLL2, PRH2, WFDC11, DCAF4, RANBP17, KRTAP7-1, KRTAP10-1, HOXD13, PRR23A, CDC27, OR4B1, TNFSF11, KRTAP10-8,
KRTAP10-2, HOXD3, MS4A7, OR10H4, ZNF418, HOXA11, OR52B4, OR10H3, CNBD1, PRR23C

Gene list: H3K9me3 Brain Inferior Temporal Lobe
